Organism: Homo sapiens
Source: miEAA, NPInter mature

microRNAs (82):
- hsa-miR-136-3p
- hsa-miR-1272
- hsa-miR-548t-5p
- hsa-miR-19a-3p
- hsa-miR-4319
- hsa-miR-3123
- hsa-miR-20a-3p
- hsa-miR-4311
- hsa-miR-363-3p
- hsa-miR-640
- hsa-miR-339-3p
- hsa-miR-4325
- hsa-miR-518c-3p
- hsa-miR-513c-5p
- hsa-miR-103a-2-5p
- hsa-miR-539-5p
- hsa-miR-520h
- hsa-miR-323b-3p
- hsa-miR-490-3p
- hsa-miR-1299
- hsa-miR-936
- hsa-miR-614
- hsa-miR-2276-3p
- hsa-miR-4279
- hsa-miR-505-3p
- hsa-miR-670-3p
- hsa-miR-3121-3p
- hsa-miR-25-3p
- hsa-miR-3119
- hsa-miR-888-3p
- hsa-miR-150-3p
- hsa-miR-520g-3p
- hsa-miR-4274
- hsa-miR-125a-3p
- hsa-miR-520f-3p
- hsa-miR-548b-3p
- hsa-miR-629-3p
- hsa-miR-106a-3p
- hsa-miR-425-3p
- hsa-miR-20b-3p
- hsa-miR-196a-3p
- hsa-miR-92b-3p
- hsa-miR-19b-2-5p
- hsa-miR-216a-3p
- hsa-miR-619-3p
- hsa-miR-22-3p
- hsa-miR-367-3p
- hsa-miR-3200-3p
- hsa-miR-383-5p
- hsa-miR-19b-1-5p
- hsa-miR-514b-3p
- hsa-miR-371a-3p
- hsa-miR-4307
- hsa-miR-1910-5p
- hsa-miR-93-3p
- hsa-miR-4255
- hsa-miR-32-3p
- hsa-miR-1200
- hsa-miR-26b-3p
- hsa-miR-135a-5p
- hsa-miR-616-3p
- hsa-miR-503-5p
- hsa-miR-378a-3p
- hsa-miR-106b-3p
- hsa-miR-125b-1-3p
- hsa-miR-1249-3p
- hsa-miR-141-3p
- hsa-miR-29a-3p
- hsa-miR-580-3p
- hsa-miR-216b-5p
- hsa-miR-17-3p
- hsa-miR-942-5p
- hsa-miR-2052
- hsa-miR-373-3p
- hsa-miR-26a-2-3p
- hsa-miR-1322
- hsa-miR-135b-3p
- hsa-miR-1178-3p
- hsa-miR-92a-1-5p
- hsa-miR-200b-3p
- hsa-miR-101-3p
- hsa-miR-595

microRNA set: SLC4A10
